Leber congenital amaurosis 19
Drosophila melanogaster, Alliance of Genome Resources disease annotations

A Leber congenital amaurosis that has material basis in mutation in the USP45 gene on chromosome 6q16.

Identifier: DOID:0081169
Synonyms: LCA19
Parent terms: is a Leber congenital amaurosis
Evidence codes: IEA electronic annotation

Associated genes (1):
- Usp16-45 (Ubiquitin specific protease 16/45): implicated via orthology, IEA based on USP45 (Hsa), Usp45 (Mmu)
